Organism: Arabidopsis thaliana
Source: miEAA, miRBase Seed family mature

microRNAs (1):
ath-miR4221

microRNA set: UUUCCUC
